cysteine-type aminopeptidase activity
Mus musculus, Gene Ontology annotations

Catalysis of the hydrolysis of a single N-terminal amino acid residue from a polypeptide chain by a mechanism in which the sulfhydryl group of a cysteine residue at the active center acts as a nucleophile.

Identifier: GO:0070005
Parent terms: is a aminopeptidase activity; is a cysteine-type exopeptidase activity
Aspect: molecular function
Evidence codes: IEA electronic annotation; ISO sequence orthology

Genes annotated directly (2):
- Actmap (actin maturation protease): enables, IEA; ISO
- Blmh (bleomycin hydrolase): enables, IEA
